Organism: Homo sapiens
Source: DisGeNET, all sources
Class: Disease or Syndrome

Score 0.1 to 0.3 (3):
TMEM218, MUC1, UMOD

Score below 0.1, mostly text-mined (6):
NPHP1, HNF1B, NPHP3, INVS, NXPH1, SLC22A12

Disease: Medullary cystic disease
UMLS: C2939174
